CAV2
Homo sapiens, miEAA, miRTarBase mature

microRNAs (20):
hsa-miR-6747-3p hsa-miR-365b-5p hsa-miR-26b-5p hsa-miR-6727-3p hsa-miR-8052 hsa-miR-4722-3p hsa-miR-93-5p hsa-miR-498-5p hsa-miR-199a-3p hsa-miR-6840-3p hsa-miR-3199 hsa-miR-6764-5p hsa-miR-4726-3p hsa-miR-6778-3p hsa-miR-1915-3p hsa-miR-552-3p hsa-miR-4279 hsa-miR-365a-5p hsa-miR-1976 hsa-miR-5571-5p
